Organism: Homo sapiens
Source: DGIdb

Targets (4):
- BRD2 (bromodomain containing 2): TTD
- BRD3 (bromodomain containing 3): TTD
- BRD4 (bromodomain containing 4): TTD
- BRDT (bromodomain testis associated): TTD

Compound: PMID26924192-Compound-104
